Organism: Homo sapiens
Source: DGIdb

Targets (10):
- PLA2G1B (phospholipase A2 group IB): NCI
- CD44 (CD44 molecule (IN blood group)): NCI
- CD28 (CD28 molecule): NCI
- PIK3CG (phosphatidylinositol-4,5-bisphosphate 3-kinase catalytic subunit gamma): NCI
- TP53 (tumor protein p53): NCI
- NRG1 (neuregulin 1): NCI
- FAS (Fas cell surface death receptor): NCI
- TYMP (thymidine phosphorylase): NCI
- CCND1 (cyclin D1): NCI
- CSF2 (colony stimulating factor 2): NCI

Compound: MPA
